# tetrahydropteridine recycling

Organism: Homo sapiens
Source: Biocyc, Enrichment Map gene sets

Genes (2):
PCBD1, PCBD2

Identifier: PWY-8099
